stress-induced homeostatically regulated protein degradation pathway
Aspergillus nidulans FGSC A4, Gene Ontology annotations

A stress-inducible protein catabolic pathway that promotes protein quality control by accelerating the degradation of misfolded ER membrane and cytosolic proteins, as well as native proteins. The pathway starts with the activation, by stress, of the Nma111p/Ynm3p serine protease, which cleaves the stress-induced hydrophilin Roq1p, resulting in the generation of a Roq1p cleavage product that selectively interacts with Ubr1p, an E3 ubiquitin ligase. Interaction with the Ubr1p type-1 substrate binding site reprograms the substrate specificity of this ubiquitin ligase resulting in the selective proteasome-mediated degradation of misfolded and native proteins. The pathway ends with degradation of the protein by the cytoplasmic proteasome. Currently, NMA111, ROQ1, UBR1, RAD6, and CDC48 are considered to be involved in this quality control pathway.

Identifier: GO:0120174
Parent terms: is a cellular response to stress; is a response to chemical; is a proteasome-mediated ubiquitin-dependent protein catabolic process
Aspect: biological process
Evidence codes: IBA biological aspect of ancestor

Genes annotated directly (1):
- ANIA_10673 (putative nuclear serine protease HtrA2/Nma111): involved in, IBA
